Organism: Homo sapiens
Source: miEAA, miRWalk GO mature

microRNAs (67):
- hsa-let-7a-5p
- hsa-let-7b-5p
- hsa-let-7e-5p
- hsa-miR-101-3p
- hsa-miR-103a-3p
- hsa-miR-10a-5p
- hsa-miR-10b-5p
- hsa-miR-124-3p
- hsa-miR-128-3p
- hsa-miR-1296-5p
- hsa-miR-1301-3p
- hsa-miR-130a-3p
- hsa-miR-130b-3p
- hsa-miR-140-5p
- hsa-miR-141-3p
- hsa-miR-148b-3p
- hsa-miR-149-5p
- hsa-miR-150-5p
- hsa-miR-151a-5p
- hsa-miR-16-5p
- hsa-miR-17-3p
- hsa-miR-17-5p
- hsa-miR-183-5p
- hsa-miR-185-5p
- hsa-miR-18a-3p
- hsa-miR-192-5p
- hsa-miR-193b-3p
- hsa-miR-196a-5p
- hsa-miR-196b-5p
- hsa-miR-19a-3p
- hsa-miR-19b-3p
- hsa-miR-200a-3p
- hsa-miR-200b-3p
- hsa-miR-200c-3p
- hsa-miR-202-3p
- hsa-miR-204-5p
- hsa-miR-205-5p
- hsa-miR-21-5p
- hsa-miR-210-3p
- hsa-miR-26b-5p
- hsa-miR-296-3p
- hsa-miR-29a-3p
- hsa-miR-29b-3p
- hsa-miR-29c-3p
- hsa-mir-31
- hsa-miR-31-5p
- hsa-miR-320a-3p
- hsa-miR-320b
- hsa-miR-324-3p
- hsa-miR-335-5p
- hsa-miR-339-5p
- hsa-miR-33a-5p
- hsa-miR-340-5p
- hsa-miR-34a-5p
- hsa-miR-34b-3p
- hsa-miR-34c-5p
- hsa-miR-374b-5p
- hsa-miR-375-3p
- hsa-miR-423-5p
- hsa-miR-429
- hsa-miR-484
- hsa-miR-505-5p
- hsa-miR-562
- hsa-miR-7-5p
- hsa-miR-92a-3p
- hsa-miR-93-5p
- hsa-miR-99b-5p

microRNA set: GO0048704 embryonic skeletal system morphogenesis
